Organism: Homo sapiens
Source: Harmonizome dataset GO Biological Process Annotations 2015
Set type: biological process

Genes (598):
SNAI2 IKZF1 GPC3 FGF7 FOXL2 COMP TFDP1 AHI1 MINPP1 RHO BMX OGDH JAK2 MYL11 AMH HOXB13 CRX VAMP5 CAV1 NR5A1 STAT5B ENAM KRT5 KDR GJB2
STS FLOT2 SERPINF1 FGF9 STRA6 ASPN LAMB3 EMP1 EYA2 MTSS1 SPRR2G FGL1 ZBTB40 PTN MSX1 FBXL15 SRGN ZNF516 MED1 TBX2 XBP1 CD34 MAX SMAD2 NECTIN1
RD3 EXT1 KRT9 CLCN2 MYOG PTPRC CFLAR PLXNA2 TGM5 KRT85 STAT5A PTEN SMAD1 PDGFB IBSP ODAM TULP3 SENP2 ACHE YAP1 NAMPT POU3F2 NF2 SOX15 ERBB3
DVL1 FOXF1 PTF1A ERRFI1 NTF4 ID2 SOX9 EDAR HSPG2 ZBTB7B SPRR2D BNC1 SH3PXD2B CTNNB1 ACER1 PPARD TIPARP STATH ARID5B LCE2B SALL1 GRM6 DLG1 MYL6 PFDN5
CALML5 GRHL2 KRT16 ONECUT1 ARG2 SOX8 PPP2CA MIXL1 FOXJ1 CPQ RXRG KRTAP5-9 VAX2 BTD NR2E3 WNT7B ITGB1BP1 PPP1R13L FGFR4 APC AMELY TUFT1 ASGR2 KLK6 GHSR
COL17A1 TSPY2 FOXC2 DSPP AMBRA1 POU4F2 HOXD9 CST6 LAMB2 TSHZ3 HOXB4 FOXD1 ENG ZFAND5 MECOM HOXD10 COL9A1 SATB1 RET RRM1 TBC1D32 THBS3 IRX3 PHEX LAMA3
NKX2-1 ATP2B2 SFRP2 MAML1 SMAD3 GSN ASCL2 LAMC2 POU2F3 GPNMB IFT122 TSPY8 EP300 MYL3 CACNA1F TRIM71 INKA1 INSR HPS1 NOTCH1 RP1 UGCG DMP1 DCHS1 PALB2
IFITM5 KPLCE TGIF1 ANO6 CNNM4 C2CD3 PDGFRB SIN3B LHX2 FOXN1 ZFPM2 COL11A1 CREB5 WNT4 GRHL1 NPHP1 DICER1 PKD1 TBX6 PROX1 SPP1 RSPO2 CDC42 DEDD AMER1
TCF7L2 NPHS1 ITGA7 GNAT1 PLN IMPDH2 NUP133 NR2F2 HTN1 GATA4 FTO KRT6B TTC8 EDA SDC4 LMX1B KRT15 EVPL OVOL1 SEMA3A ADM SPRR1B KIF16B POU3F3 BDH1
SMAD9 APOA5 BASP1 PTGS2 ALPL DUOX2 MYOD1 LPCAT1 MKX GRHL3 ELF3 GAA MYH14 GAB1 PAX6 CLEC3B AGPAT2 SOX17 TBX1 SEMA3C TCF21 ZBTB17 AQP1 CEP290 FGF10
CCN2 MET AXIN2 DLL3 STC2 BAX NCKAP1 PPP2R3A FABP5 PAX8 NOG WNT2 ERBB4 CDK5 RPL38 KLK5 MYF6 CSF1 MBNL1 ERCC2 PHOX2B EPOR HOXA5 STAT1 KRT32
HTN3 DPPA4 CASP14 IGSF8 BTK NINJ1 AMER2 PDE6B MSX2 ZNF358 ZNF750 TFIP11 LAMC1 JUNB PTCH1 LGR4 THBS1 PTH1R NINJ2 TAFAZZIN PTK7 MRTFB PAX7 SCEL FZD3
BMPR1B RPGRIP1 TBXT PLOD1 VGLL2 TGFB1 BGLAP SLC25A25 TFAP2B NR2E1 ZBTB18 ALDH1A2 HES7 DHCR24 AMBN STC1 COL1A1 SPRR2B SETD2 SALL2 HAND1 GATA3 INSM1 CITED1 GAP43
SMO PTHLH FOXA2 COL19A1 CHD7 TUB NDUFV2 KRT2 HEYL BNC2 MAPK14 EIF2AK3 RBP4 ALOX15 MBD3 CRELD1 JAG1 SOX2 GJA4 CTC1 KDF1 UMODL1 AMELX ZNF513 CYP27B1
MSC ARC FOXP2 HLX HEG1 BMP7 NDRG4 KLK7 KRT31 EPCAM ELF5 EDA2R PKD2 SPART SCX DCN SIX4 KRT12 CTSB MEPE COL5A1 MESD MATK SLC8A1 TEC
CTSV ALDH3A2 ECM1 GPX1 DGAT2 IGF1 BMPER SPRR3 SECTM1 EPHA2 TSPY4 BPTF FGFR1 FBXW8 MESP1 GPCPD1 CRLF1 CALB1 SIM1 CASQ1 EYS MERTK NKX2-3 SMAD6 MSTN
SPRY1 STX2 SPRR2A NTF3 SKI WNT11 TULP1 SACK1H PITX1 NPNT PTCH2 LHX1 IFT54 WNT3 GJA1 ACVR2A JMJD6 SFRP1 CAT FAM20A TBX5 BMPR1A DLL1 IGF1R TIE1
APOD NRP2 TM4SF4 IFT172 CACNB4 FAM20C ZFAT KRT17 SOX11 NKX2-6 ITGA8 GJC1 GDF11 GJB5 PAXIP1 COL14A1 RARB GDF3 FGF1 IFT88 LEP SPRR2F SIX1 SMAD7 WAS
LRRC17 RARA PPARA CSRP3 MEST DAB2 SLC40A1 NF1 TEAD2 LAMC3 KRT83 COL7A1 DDR2 IL4 GHRL DYRK1B MYL6B VDR STIL CRABP2 PHGDH PAX2 TCF7 ACVR2B EPB41L5
RARG IKZF3 GATM HCK MMP13 FOXH1 AMTN BIRC6 NKX2-5 NPHP4 SOX18 AQP11 BMP4 CCM2 SBNO2 IHH PDE6A CDSN ATP2C1 SLC39A13 KRT14 OTX2 ASCL1 ATF2 PECAM1
SVIL DPPA2 BDNF FGFR2 KLF10 SLC4A5 PAX9 UMOD NPRL3 CACNA1S SRPK3 RPGRIP1L CTDNEP1 EBF2 AACS DCT TBX18 ENO3 OTOP1 SGCZ LARGE1 MEOX1 SLIT2 OSR1 PAX1
RBBP6 PLOD3 EYA1 HHEX CCNB1 COL2A1 FLNB MEF2C PKDCC POU4F1 PITX2 WT1 SMAD4 PRPH2 SPRR1A SMURF1 ZFP36L1 DSG2 BSG PAX4 CER1 TP63 CLN8 GJA5 ROBO2
MTPN MEOX2 ADAM15 IFT140 NRP1 ARRDC3 SGCG RORC IGFBP1 SBDS SEMA3F HNF1B ADA S100A7 HOXC11 FGFR3 ENPP1 GNB1 SDC1 VEGFA FRZB LIF TCF15 ATP2A2 SHH
ACAT1 DSP BMP2 PLG RBP2 PHOSPHO1 LRP5 MYH10 OXCT1 SGCD SAXO6 SPRR2E NRG1 POSTN SMAD5 FOXC1 NEDD4 MYF5 CYP1B1 SERPINE2 HES5 TCF3 DRD4

Gene set: tissue development
The process whose specific outcome is the progression of a tissue over time, from its formation to the mature structure. (Gene Ontology, GO_0009888)
Link: http://amigo.geneontology.org/amigo/term/GO:0009888
